Organism: Homo sapiens
Source: miEAA, NPInter precursor

microRNAs (3):
- hsa-mir-181c
- hsa-mir-181d
- hsa-mir-320a

microRNA set: OCRL
